# Amyloid Beta-Protein (1-40)

Organism: Homo sapiens
Source: Enrichr library PhenGenI Association 2021
Set type: genes mapped to variants associated with a trait
Resource: https://www.ncbi.nlm.nih.gov/gap/phegeni

Genes (13):
DAB1 E2F5 EP400P1 KCNQ1 LINC00395 NPAS3 PDS5A RPL32P28 SAV1 STARD13 TTC29 ZBTB12BP ZFP64P1
